Cell type: Stromal cells, Skin
Species: Homo sapiens
Database: singleCellBase
Papers: A Cancer Cell Program Promotes T Cell Exclusion and Resistance to Checkpoint Blockade
Tissue: Skin

Markers, PMID 30388455 (22):
ICAM1, ICAM2, ICAM3, ITGA4, ITGB1, KIT, MADCAM1, MME, MMP1, MMP2, MMP9, PDGFRA, PDGFRB, PECAM1, THY1, TIMP1, TIMP2, TLR1, TLR2, TLR3, TLR4, VCAM1
